acalabrutinib
Homo sapiens, DrugCentral

Targets (7):
- BMX (BMX non-receptor tyrosine kinase): inhibitor; pIC50 7.337; kinase
- BTK (Bruton tyrosine kinase): inhibitor; mechanism of action; pIC50 8.292; kinase
- ERBB2 (erb-b2 receptor tyrosine kinase 2): pKd 8.13; kinase
- ERBB4 (erb-b2 receptor tyrosine kinase 4): inhibitor; pIC50 7.796; kinase
- LYN (LYN proto-oncogene, Src family tyrosine kinase): inhibitor; pEC50 6; kinase
- TEC (tec protein tyrosine kinase): inhibitor; pIC50 7.032; kinase
- TXK (TXK tyrosine kinase): inhibitor; pIC50 6.434; kinase
